Organism: Homo sapiens
Source: DGIdb

Targets (4):
- CHRM1 (cholinergic receptor muscarinic 1): TEND, TdgClinicalTrial
- CHRM2 (cholinergic receptor muscarinic 2): TEND, TdgClinicalTrial
- CHRM5 (cholinergic receptor muscarinic 5): TTD
- CYP2D6 (cytochrome P450 family 2 subfamily D member 6 (gene/pseudogene)): DTC

Compound: FLAVOXATE
